Organism: Homo sapiens
Source: Harmonizome dataset GO Biological Process Annotations 2025
Set type: biological process
Association: gene-biological process associations from curated gene annotations
Measurement: association by literature curation

Genes (12):
CDC42EP4, CDC42EP2, CDC42EP3, CCL21, CDC42, WASHC1, F2RL1, PROC, C15orf62, CCR7, CDC42EP5, CDC42EP1

Gene list: regulation of pseudopodium assembly
Any process that modulates the frequency, rate or extent of the assembly of pseudopodia. (Gene Ontology, GO_0031272)
Link: http://amigo.geneontology.org/amigo/term/GO:0031272
